Organism: Drosophila melanogaster
Source: FlyEnrichr library GO Biological Process GeneRIF
Set type: genes linked to the term through PubMed papers that mention both

Genes (15):
- BEAF-32 (Boundary element-associated factor of 32kD)
- Fmr1 (Fragile X messenger ribonucleoprotein 1)
- Pld (Phospholipase D)
- Rh6 (Rhodopsin 6)
- dpp (decapentaplegic)
- crb (crumbs)
- ninaE (neither inactivation nor afterpotential E)
- TrpA1 (Transient receptor potential cation channel A1)
- PIP4K (Phosphatidylinositol 5-phosphate 4-kinase)
- Rab5 (Rab5)
- Rh5 (Rhodopsin 5)
- Actbeta (Activin-beta)
- Rh7 (Rhodopsin 7)
- hpo (hippo)
- trp (transient receptor potential)

Gene set: rhodopsin metabolic process (GO:0046154)
